iModulon: Resistance-2 iModulon
Species: Pseudomonas syringae pv. tomato DC3000
Database: iModulonDB, dataset modulome
Regulator: CueR
Function: Syringafactin production and efflux, cueR, copper transport, chemotaxis, uric acid production, virulence factor srfB, virulence effector srfC, bacterioferritin, Flp type IV pilin
Category: Stress Response
Overlap with the known regulon: precision 7%, recall 100%
Method: independent component analysis of an RNA expression compendium
Expression variance explained: 3.39%

Member genes:
- PSPTO_0202: MFS transporter [Amino acid transport and metabolism]
- PSPTO_0203: cysteine synthase family protein [Amino acid transport and metabolism]
- PSPTO_RS01075: ParB N-terminal domain-containing protein [Transcription]
- cueR (PSPTO_0749): Cu(I)-responsive transcriptional regulator [Transcription]
- PSPTO_0750: copper-translocating P-type ATPase [Inorganic ion transport and metabolism]
- copZ (PSPTO_0752): heavy-metal-associated domain-containing protein [Energy production and conversion]
- PSPTO_0753: multidrug effflux MFS transporter [Amino acid transport and metabolism]
- cheR-1 (PSPTO_0910): chemotaxis protein CheR [Coenzyme transport and metabolism]
- PSPTO_0912: methyl-accepting chemotaxis protein [Signal transduction mechanisms]
- cheA-1 (PSPTO_0913): chemotaxis protein CheA [Signal transduction mechanisms]
- PSPTO_0914: STAS domain-containing protein [Signal transduction mechanisms]
- PSPTO_RS06455: SDR family oxidoreductase [Lipid transport and metabolism]
- PSPTO_2589: hypothetical protein
- syrR (PSPTO_2828): helix-turn-helix transcriptional regulator [Transcription]
- syfA (PSPTO_2829): non-ribosomal peptide synthetase [Secondary metabolites biosynthesis, transport, and catabolism]
- syfB (PSPTO_2830): amino acid adenylation domain-containing protein [Secondary metabolites biosynthesis, transport, and catabolism]
- macA (PSPTO_2831): macrolide transporter subunit MacA [Cell wall/membrane/envelope biogenesis]
- macB (PSPTO_2832): MacB family efflux pump subunit [Defense mechanisms]
- PSPTO_2871: virulence factor SrfB [Function unknown]
- PSPTO_2872: putative virulence factor [Function unknown]
- PSPTO_2873: hypothetical protein
- PSPTO_2874: VWA domain-containing protein [Function unknown]
- PSPTO_2875: ATP-binding cassette domain-containing protein [Defense mechanisms]
- PSPTO_2876: FtsX-like permease family protein [Defense mechanisms]
- PSPTO_2877: SUMF1/EgtB/PvdO family nonheme iron enzyme [Function unknown]
- PSPTO_2878: lipoprotein
- PSPTO_2879: lipoprotein [Function unknown]
- PSPTO_3332: M10 family metallopeptidase [Secondary metabolites biosynthesis, transport, and catabolism]
- PSPTO_3640: DSD1 family PLP-dependent enzyme [Amino acid transport and metabolism]
- PSPTO_3641: RidA family protein [Translation, ribosomal structure and biogenesis]
- PSPTO_RS18825: FAD-binding oxidoreductase [Amino acid transport and metabolism]
- xdhA (PSPTO_3660): xanthine dehydrogenase small subunit [Energy production and conversion]
- xdhB (PSPTO_3661): xanthine dehydrogenase molybdopterin binding subunit [Energy production and conversion]
- guaD (PSPTO_3663): guanine deaminase [Nucleotide transport and metabolism]
- PSPTO_RS18945: DUF1534 domain-containing protein
- PSPTO_RS18950: DUF1534 domain-containing protein
- ilvA (PSPTO_3806): threonine ammonia-lyase, biosynthetic [Amino acid transport and metabolism]
- bfr (PSPTO_4160): bacterioferritin [Inorganic ion transport and metabolism]
- PSPTO_4460: tetratricopeptide repeat protein [Function unknown]
- PSPTO_4849: Flp family type IVb pilin [Function unknown]
- fdhD (PSPTO_5406): formate dehydrogenase accessory sulfurtransferase FdhD [Energy production and conversion]
- PSPTO_5407: FdhF/YdeP family oxidoreductase [Energy production and conversion]
- PSPTO_5408: hypothetical protein [Function unknown]
